Signature: StemCell_Komor05_80genes
Species: Homo sapiens
Database: GeneSigDB
Description: Table 6. Genes differentially expressed in megakaryopoiesis The expression of each gene is at least threefold upregulated in cells stimulated for megakaryopoietic differentiation compared with cells stimulated for erythropoiesis and granulopoiesis at each of the designated time points. For each gene  the day of differential expression is indicated.
Tissue: Stem Cell
Study organism: Human
Platform: affy_U133A
Source paper: PMID 15955831, Table61

Genes (76):
- ADCY6 (adenylate cyclase 6)
- APOE (apolipoprotein E)
- BDNF (brain derived neurotrophic factor)
- BMP6 (bone morphogenetic protein 6)
- CALD1 (caldesmon 1)
- CAV1 (caveolin 1)
- CAV2 (caveolin 2)
- CCDC68 (coiled-coil domain containing 68)
- CD151 (CD151 molecule (Raph blood group))
- CD40LG (CD40 ligand)
- CDC42BPB (CDC42 binding protein kinase beta)
- CDKN2D (cyclin dependent kinase inhibitor 2D)
- CFAP45 (cilia and flagella associated protein 45)
- CLDN5 (claudin 5)
- CTTN (cortactin)
- DAB2 (DAB adaptor protein 2)
- DCLRE1A (DNA cross-link repair 1A)
- DGKG (diacylglycerol kinase gamma)
- DLK1 (delta like non-canonical Notch ligand 1)
- EFCAB13 (EF-hand calcium binding domain 13)
- EFNB2 (ephrin B2)
- FABP3 (fatty acid binding protein 3)
- FERMT2 (FERM domain containing kindlin 2)
- GAS2L1 (growth arrest specific 2 like 1)
- GP1BB (glycoprotein Ib platelet subunit beta)
- GP5 (glycoprotein V platelet)
- GP9 (glycoprotein IX platelet)
- GRAP2 (GRB2 related adaptor protein 2)
- HBE1 (hemoglobin subunit epsilon 1)
- HPSE (heparanase)
- HTR2A (5-hydroxytryptamine receptor 2A)
- IGF1 (insulin like growth factor 1)
- INHBA (inhibin subunit beta A)
- IRS1 (insulin receptor substrate 1)
- ITGA2B (integrin subunit alpha 2b)
- ITGA6 (integrin subunit alpha 6)
- ITGB5 (integrin subunit beta 5)
- ITPKB (inositol-trisphosphate 3-kinase B)
- LRP12 (LDL receptor related protein 12)
- LY6G6D (lymphocyte antigen 6 family member G6D)
- MAF (MAF bZIP transcription factor)
- MEG3 (maternally expressed 3)
- MMP19 (matrix metallopeptidase 19)
- MSR1 (macrophage scavenger receptor 1)
- NFIB (nuclear factor I B)
- NID1 (nidogen 1)
- NRGN (neurogranin)
- NUPR1 (nuclear protein 1, transcriptional regulator)
- PARD3 (par-3 family cell polarity regulator)
- PBX1 (PBX homeobox 1)
- PDE4DIP (phosphodiesterase 4D interacting protein)
- PDGFA (platelet derived growth factor subunit A)
- PDGFB (platelet derived growth factor subunit B)
- PDLIM5 (PDZ and LIM domain 5)
- PGRMC1 (progesterone receptor membrane component 1)
- PLAAT1 (phospholipase A and acyltransferase 1)
- PPFIA3 (PPFI scaffold protein A3)
- PTGIR (prostaglandin I2 receptor)
- RAB27B (RAB27B, member RAS oncogene family)
- RARRES1 (retinoic acid receptor responder 1)
- RGS6 (regulator of G protein signaling 6)
- RGS9 (regulator of G protein signaling 9)
- RTN2 (reticulon 2)
- RYR2 (ryanodine receptor 2)
- SERPINE1 (serpin family E member 1)
- SIN3B (SIN3 transcription regulator family member B)
- SLC10A3 (solute carrier family 10 member 3)
- SSX2IP (SSX family member 2 interacting protein)
- TBXA2R (thromboxane A2 receptor)
- THBS1 (thrombospondin 1)
- TIMP3 (TIMP metallopeptidase inhibitor 3)
- TMEM158 (transmembrane protein 158)
- TPM4 (tropomyosin 4)
- TREM2 (triggering receptor expressed on myeloid cells 2)
- VEGFC (vascular endothelial growth factor C)
- ZFPM2 (zinc finger protein, FOG family member 2)
